microRNA set: apoptotic process involved in heart morphogenesis (GO:0003278)
Species: Mus musculus
Database: miEAA, GO Annotations indirect mature

microRNAs (3):
mmu-miR-363-3p mmu-miR-125b-1-3p mmu-miR-1a-3p
